Organism: Homo sapiens
Source: Gene Ontology annotations
Aspect: biological process
Evidence codes: IBA biological aspect of ancestor; IC inferred by curator; IDA direct assay; IMP mutant phenotype

Genes annotated directly (5):
- EDN2 (endothelin 2): involved in, IDA PMID:2649896; IBA
- NOS3 (nitric oxide synthase 3): involved in, IMP PMID:8999856
- EDN3 (endothelin 3): involved in, IDA PMID:2649896; IBA
- EDN1 (endothelin 1): involved in, IDA PMID:2649896; IBA
- ECE1 (endothelin converting enzyme 1): involved in, IC PMID:7805846

GO term: regulation of systemic arterial blood pressure by endothelin
The process in which endothelin modulates the force with which blood passes through the circulatory system. Endothelin is a hormone that is released by the endothelium, and it is a vasoconstrictor.
Identifier: GO:0003100
Parent terms: is a regulation of systemic arterial blood pressure by hormone
Child terms with annotated genes: endothelin maturation (1)
